Compound: Quetiapine fumarate
Species: Homo sapiens
Database: DSigDB
Evidence: approved drug, PubChem bioassay activity

Targets (1):
- ESR1 (estrogen receptor 1): Potency 33.4915 uM
